Organism: Homo sapiens
Source: miEAA, Cellular miRNAome Highly expressed mature

microRNAs (12):
- hsa-let-7a-5p
- hsa-let-7f-5p
- hsa-let-7g-5p
- hsa-let-7i-5p
- hsa-miR-142-5p
- hsa-miR-148a-3p
- hsa-miR-150-5p
- hsa-miR-181a-5p
- hsa-miR-191-5p
- hsa-miR-21-5p
- hsa-miR-26a-5p
- hsa-miR-92a-3p

microRNA set: Highly expressed in T lymphocyte
